Organism: Canis lupus familiaris
Source: Gene Ontology annotations
Aspect: biological process
Evidence codes: IEA electronic annotation

Genes annotated directly (1):
- CENPE (centromere protein E): involved in, IEA

GO term: lateral attachment of mitotic spindle microtubules to kinetochore
The cellular process in which sister chromatids become laterally attached to spindle microtubules as part of mitotic metaphase plate congression. Attachment precedes migration along microtubules towards the spindle equator (metaphase plate).
Identifier: GO:0099607
Parent terms: is a attachment of mitotic spindle microtubules to kinetochore
